decreased histone H3 localization to chromatin at protein coding gene
Schizosaccharomyces pombe, PomBase single-locus phenotype annotations

A cell phenotype observed in the vegetative growth phase of the life cycle in which the localization of histone H3 to chromatin at one or more protein-coding genes is decreased.

Identifier: FYPO:0005222
Synonyms: decreased histone H3 localisation to chromatin at protein coding gene; decreased histone H3 localization to chromatin at protein-coding gene during vegetative growth; reduced histone H3 localization to chromatin at protein coding gene
Parent terms: is a abnormal protein localization to chromatin during vegetative growth

Genes whose perturbation gives this phenotype (2):
- pob3 (histone H2A-H2B chaperone, FACT complex subunit Pob3): pob3delta (deletion, Chromatin immunoprecipitation experiment) PMID:23028377
- spt16 (histone H2A-H2B chaperone, FACT complex subunit Spt16): spt16-18 (unknown, Not assayed or wild type, Chromatin immunoprecipitation experiment) PMID:23028377
